# Brucellosis

Organism: Homo sapiens
Source: Enrichr library Rare Diseases AutoRIF Gene Lists
Set type: genes associated with a disease
Resource: https://amp.pharm.mssm.edu/geneshot/

Genes (123):
CRP, DSE, OTC, CPE, POR, CD44, TNFSF11, CAST, MARCO, BOLL, DST, TG, CD40, NPS, TF, PIR, SPR, APC, IFNG, ST7, OMP, CD4, POLE, CFP, PI3,
PTGS2, NOS2, C2, STAT1, HLA-B, KY, CASP1, POMC, STRADA, TLR6, AGT, HLA-A, REV1, CAD, IL6, TLR9, BCR, CIC, GAPDH, CCS, AIM2, BID, CD28, ABO, TLR2,
SP4, GSR, TANK, IL17C, CHAD, MARS1, MAL, TNF, CXCL1, CD86, TAT, RIDA, PIP, POLI, MBP, HAMP, ERN1, CDC42, TLR4, ATF6, RAN, FOXP3, IL2, NLRP3, LAT,
MPO, NOD2, NOD1, HP, MAG, IL18, KARS1, KIT, IL2RA, SELL, ADA, TGFB1, AFP, MSN, IRF1, RHO, SAG, LAMP1, REN, SRI, C3, IL10, VIT, AIDA, TNFAIP3,
FAS, C6, DPT, CD80, BAD, BAX, RIOX2, MYD88, NTM, SARS1, SLC11A1, HARS1, CCL2, ST14, DSP, ARC, ABR, CD14, RAG1, IL4, SOCS3, STS, CD69
